GO term: transport vesicle
Species: Schizosaccharomyces pombe
Database: Gene Ontology annotations
Description: Any of the vesicles of the constitutive secretory pathway, which carry cargo from the endoplasmic reticulum to the Golgi, between Golgi cisternae, from the Golgi to the ER (retrograde transport) or to destinations within or outside the cell.
Identifier: GO:0030133
Synonyms: constitutive secretory pathway transport vesicle
Parent terms: is a cytoplasmic vesicle; part of endomembrane system
Child terms with annotated genes: trans-Golgi network transport vesicle (13); transport vesicle membrane (25); exocytic vesicle (2)
Aspect: cellular component
Evidence codes: IEA electronic annotation

Genes annotated directly (1):
- exo8 (exocyst complex subunit Exo84): located in, IEA

Further genes annotated to more specific terms (30):
- dnf1 (P-type ATPase)
- cdc42 (Rho family GTPase Cdc42)
- sec16 (multidomain vesicle coat component Sec16)
- sec24 (coincidence detector Sec24/Sfb2 subunit)
- sfb3 (COPII-coated vesicle-associated protein Sfb3)
- chc1 (clathrin heavy chain Chc1)
- sec13 (GATOR2-SEACAT complex/COPII-coated vesicle component/nuclear pore outer ring WD repeat protein Sec13)
- sec2302 (COPII cargo receptor subunit Sec23b)
- sec72 (Sec7 domain-containing protein sec72)
- sec22 (SNARE protein Sec22)
- cfr1 (CHS5-like protein Cfr1)
- apl1 (AP-2 adaptor complex subunit Apl1)
- mug33 (protein mug33)
- sar1 (Arf family GTPase SAR1)
- apm1 (AP-1 complex subunit mu)
- uso1 (ER to Golgi tether Uso1)
- sec71 (Sec7 domain-containing protein sec71)
- bch1 (ChAPs family protein)
- clc1 (clathrin light chain Clc1)
- aps2 (AP-2 adaptor complex subunit Aps2)
- sec231 (COPII cargo receptor subunit Sec23a)
- apm4 (AP-2 adaptor complex subunit Apm4)
- vma21 (vacuolar H+-ATPase assembly protein Vma21)
- bos1 (SNARE protein Bos1)
- vti1 (SNARE protein Vti1)
- sec31 (COPII-coated vesicle-associated protein Sec31)
- apl2 (AP-1 adaptor complex beta subunit Apl2)
- vas2 (AP-1 complex subunit sigma)
- apl3 (AP-2 adaptor complex subunit Alp3)
- apl4 (AP-1 complex subunit gamma)
